Cell type: Regulatory myeloid, Undefined
Species: Mus musculus
Database: CellMarker 2.0
Papers: DestVI identifies continuums of cell types in spatial transcriptomics data. Nature biotechnology 2022 (PMID 35449415)
Tissue: Undefined
Condition: normal

Marker genes (3):
- Gpnmb (glycoprotein (transmembrane) nmb): experiment (PMID 35449415)
- Arg1 (arginase, liver): experiment (PMID 35449415)
- Adgre1 (adhesion G protein-coupled receptor E1): reported as F4/80; experiment (PMID 35449415)
